Organism: Homo sapiens
Source: miEAA, TransmiR Transcription factors precursor

microRNAs (3):
hsa-mir-95, hsa-mir-186, hsa-mir-338

microRNA set: NR3C2
